Organism: Homo sapiens
Source: ChEA3 tissue library, lung
Content: genes co-expressed with the factor in samples of this tissue

Co-expressed genes (300):
SNX10, STAC, SOAT1, FBP1, FAM89A, MS4A4A, ALAS1, CYP27A1, FABP4, DNASE2B, PLIN2, VSIG4, ADTRP, SLC31A2, MARCO, HEXB, ABCG1, C1QA, CD300C, SOWAHD, PILRA, PLBD1, C1orf162, C1QB, NR1H3,
FABP5, CD300LF, PTPRO, TMEM38B, DDO, FDX1, FABP3, ACOT4, CXCL16, ABCG2, CAPG, WI2-1896O14.1, RNF13, IFI30, TREM2, SLC11A1, CD68, MCOLN1, ALDH2, LY86, OPN3, FGR, CD86, GCHFR, FIG4,
RMDN3, BHLHE41, CCRL2, TREM1, TNNI2, CTSD, HCK, CTB-134H23.3, MS4A7, HLA-DRA, SIRPB1, MLX, ATP6V1A, GPD1, RAB20, FTL, IRF8, LAIR1, CCR1, OLR1, SPG21, OSCAR, GRN, C3AR1, KMO,
IL3RA, SNX2, IL27, TSPO, ARRDC4, ALOX5AP, RBP4, ALOX5, TYROBP, PTAFR, ARL11, NLRC4, APOC2, MCEMP1, OSBPL11, DHDH, RIPK2, LRRC25, SECTM1, LDHD, MOGAT1, PPT1, ATP6V1B2, PLA2G15, DASS-397D15.4,
IL10RB, CLEC6A, DASS-397D15.5, OASL, PCOLCE2, PLEKHB2, RNF130, SDC2, TRPV2, SLC2A3, HSD3B7, LPL, KLF11, ABHD5, PIK3AP1, ATP6V0D1, GPR137B, DCSTAMP, RETN, FAR2, MOB3B, GLIPR2, DPEP2, CH17-472G23.1, CYRIA,
HLA-DQB1, NCEH1, SLC19A3, LAMP2, EMILIN2, DRAM2, FCER1G, SLC7A7, STX11, IFNGR2, CTSS, GPA33, RETREG1, FLVCR2, CSTB, ATP6V0B, ENPP4, NCF2, ERP44, UBE2E2, ADPGK, APIP, ADPRH, APOC4-APOC2, PEPD,
HLA-DRB1, RRAGD, GLUL, TMEM150B, HEXA, IRF5, SLC6A12, ATP6AP1, FCGRT, C8B, GLB1, SLC2A6, TM4SF19, SLC31A1, SLC49A3, SLAMF9, MT1G, MMP19, AGRP, P2RX4, CD5L, FFAR4, LGALS3, TMBIM1, COMT,
AOC2, CTSB, HLA-DPA1, MGAT1, NCF1, LYN, NMB, PSAP, CTSL, HLA-DMA, SQOR, THBD, HLA-DMB, MGST3, CEACAM21, LTA4H, SLC47A1, SUMO1P1, VMO1, CNDP2, SERPINA1, PLEKHO2, ATP6V1H, NOD2, HK2,
MYD88, MS4A6E, FABP5P7, BLOC1S2, THEMIS2, LYSET, FCGR3A, POR, ATP6V1F, HK3, AIF1, ANXA5, GSTO1, CCL18, RAB42, GLDN, DNAJB9, ATP6AP2, P2RX7, SIRPB2, UNC93B1, SMCO4, HPGDS, CCL23, NCF4,
SDCBP, ACP2, SPI1, ACP5, CIMAP1C, HLA-DRB7, CD163, SLC29A3, HAVCR2, TRIM51CP, LILRB3, CLIP4, PRSS36, NCF1C, RP11-336N8.1, ISCA1P3, SIGLEC9, AC008074.5, TNFSF13, OR6K3, HLA-DRB3, CD52, CORO2A, CTBS, ACADS,
GUSB, LAPTM5, MANBA, CREG1, CD33, HK2P1, RP11-200A13.2, VN1R92P, RP11-430L17.1, AVPI1, BACH1, HSD17B14, TPP1, HLA-DRB5, HILPDA, RP11-196I18.3, AC079781.7, CTSC, ZDHHC19, AP5B1, TLR1, SIDT2, PHYH, FBXO6, HLA-DPB1,
DNASE2, EDEM2, CSF2RA, RHBDD2, SCPEP1, CD53, CD101, C1QC, CSGALNACT2, IQSEC3, CELA2B, TCN2, CD300A, APOC1, ARL8B, FEM1C, TIPE2, ANPEP, VAT1, SIAH1, STX12, DEDD2, SYNGR2, MAN2B1, MSR1

Transcription factor: PPARG (peroxisome proliferator activated receptor gamma)
